Organism: Caenorhabditis elegans
Source: WormEnrichr library Coexpression Predicted GO Biological Process 2018
Set type: genes predicted for the term from their co-expression with genes already linked to it

Genes (64):
- aat-3 (Large neutral amino acids transporter small subunit 1)
- apa-2 (AP-2 complex subunit alpha)
- ape-1 (Apoptotic enhancer 1 protein)
- bug-1 (EGF-like domain-containing protein)
- C18B12.4 (RING-type domain-containing protein)
- C24A8.6 (G-protein coupled receptors family 1 profile domain-containing protein)
- cam-1 (Tyrosine-protein kinase receptor cam-1)
- camt-1 (Calmodulin-binding transcription activator homolog 1)
- cgef-1 (DH domain-containing protein)
- ckr-2 (G-protein coupled receptors family 1 profile domain-containing protein)
- cls-3 (Protein CLASP-3)
- coh-1 (Rad21/Rec8-like protein C-terminal eukaryotic domain-containing protein;Rad21_Rec8 domain-containing protein)
- daf-1 (Cell surface receptor daf-1)
- daf-19 (RFX-like transcription factor daf-19)
- daf-3 (Smad protein daf-3)
- daf-5 (Ski protein homolog)
- dcap-2 (m7GpppN-mRNA hydrolase dcap-2)
- egrh-1 (Early growth response factor homolog 1)
- elks-1 (ELKS/RAB6-interacting/CAST family member 2)
- hda-4 (Histone deacetylase 4)
- ipla-2 (Intracellular phospholipase A2)
- jac-1 (Fibronectin type-III domain-containing protein;Juxtamembrane domain-associated catenin)
- K11G12.6 (Lipase maturation factor)
- ksr-1 (Kinase suppressor of Ras A)
- lad-2 (Ig-like domain-containing protein;Neuroglian)
- lag-1 (Suppressor of hairless protein homolog)
- lin-59 (putative histone-lysine N-methyltransferase lin-59)
- lrk-1 (Leucine-rich repeat serine/threonine-protein kinase 1)
- madd-2 (E3 ubiquitin-protein ligase TRIM9)
- magi-1 (Guanylate kinase;Membrane-associated guanylate kinase, WW and PDZ domain-containing protein 2;PDZ domain-containing protein)
- myrf-2 (Myelin regulatory factor homolog 2, N-terminal)
- nfyc-1 (Nuclear transcription factor Y subunit nfyc-1)
- nsy-1 (Mitogen-activated protein kinase kinase kinase nsy-1;mitogen-activated protein kinase kinase kinase)
- olrn-1 (G_PROTEIN_RECEP_F1_2 domain-containing protein)
- pag-3 (Zinc finger protein GFI1 homolog pag-3)
- patr-1 (Protein PAT1 homolog 1)
- pde-3 (Phosphodiesterase;putative 3',5'-cyclic phosphodiesterase pde-3)
- piki-1 (Phosphatidylinositol 3-kinase piki-1)
- pkn-1 (protein kinase C)
- pry-1 (Axin-like protein pry-1)
- ptp-3 (Tyrosine-protein phosphatase Lar-like;protein-tyrosine-phosphatase)
- rbg-1 (Rab3 GTPase-activating protein catalytic subunit)
- rme-4 (UDENN domain-containing protein)
- rme-6 (Receptor-mediated endocytosis protein 6)
- scrm-1 (Phospholipid scramblase)
- sli-1 (E3 ubiquitin-protein ligase CBL)
- sma-9 (Transcription factor sma-9)
- snx-27 (Sorting nexin-27)
- sop-2 (Polycomb protein sop-2;SAM domain-containing protein)
- sor-1 (Sop-2-related protein 1)
- sur-2 (Mediator of RNA polymerase II transcription subunit 23)
- ten-1 (EGF-like domain-containing protein;Teneurin-1;Tox-GHH domain-containing protein)
- tig-2 (TGF-beta family profile domain-containing protein)
- tol-1 (TIR domain-containing protein)
- ubc-8 (UBC core domain-containing protein)
- unc-14 (RUN domain-containing protein)
- unc-2 (Voltage-dependent calcium channel type A subunit alpha-1)
- unc-53 (Adapter protein unc-53;Calponin-homology (CH) domain-containing protein)
- unc-73 (CRAL-TRIO domain-containing protein;DH domain-containing protein;Rho guanine nucleotide exchange factor 26;Triple functional domain protein)
- vav-1 (Protein vav;Protein vav-1)
- vps-41 (Vacuolar protein sorting-associated protein 41 homolog)
- Y34B4A.2 (UV radiation resistance-associated gene protein-like)
- zfp-1 (Zinc finger protein zfp-1)
- ztf-3 (C2H2-type domain-containing protein)

Set: regulation of cellular catabolic process (GO:0031329)
